cupric ion binding
Bos taurus, Gene Ontology annotations

Binding to a cupric ion, copper(2+).

Identifier: GO:1903135
Synonyms: copper(2+)binding; Cu(2+) binding; Cu(II) binding
Parent terms: is a copper ion binding
Aspect: molecular function
Evidence codes: IEA electronic annotation; ISS sequence or structural similarity

Genes annotated directly (2):
- PARK7 (Parkinsonism associated deglycase): enables, IEA
- SUMF1 (sulfatase modifying factor 1): enables, ISS
